Organism: Mus musculus
Source: Mouse Genome Informatics, Mammalian Phenotype annotations of single-gene genotypes

Genes whose perturbation gives this phenotype (1):
- Fgf9 (fibroblast growth factor 9): Fgf9<tm1.2Zqch>/Fgf9<tm1.2Zqch> PMID:33959039

Phenotype: narrow palate
abnormally slim shape to the roof of the oral cavity
Identifier: MP:0003758
Synonyms: decreased palate width
Parent terms: is a abnormal palate morphology
